microRNA set: mir-221
Species: Mus musculus
Database: miEAA, miRBase Family precursor

microRNAs (2):
- mmu-mir-221
- mmu-mir-222
